Organism: Homo sapiens
Source: miEAA, HMDD precursor

microRNAs (4):
- hsa-mir-146a
- hsa-mir-20a
- hsa-mir-223
- hsa-mir-150

microRNA set: Lung Injury [unspecific]
